Organism: Mus musculus
Source: miEAA, NPInter precursor

microRNAs (2):
- mmu-mir-27a
- mmu-mir-27b

microRNA set: Wasl
